Organism: Mus musculus
Source: miEAA, miRBase Seed family mature

microRNAs (1):
- mmu-miR-6940-3p

microRNA set: UACCUUC
